Gene set: Optic atrophy 6
Species: Homo sapiens
Database: Enrichr library Rare Diseases AutoRIF Gene Lists
Set type: genes associated with a disease
Resource: https://amp.pharm.mssm.edu/geneshot/

Genes (126):
- AAAS (aladin WD repeat nucleoporin)
- ABCA4 (ATP binding cassette subfamily A member 4)
- ABO (ABO, alpha 1-3-N-acetylgalactosaminyltransferase and alpha 1-3-galactosyltransferase)
- ACO2 (aconitase 2)
- AFG3L2 (AFG3 like matrix AAA peptidase subunit 2)
- AIPL1 (AIP like 1 HSP90 co-chaperone)
- ANTXR1 (ANTXR cell adhesion molecule 1)
- APP (amyloid beta precursor protein)
- AQP4 (aquaporin 4)
- ARC (activity regulated cytoskeleton associated protein)
- ASL (argininosuccinate lyase)
- ATF6 (activating transcription factor 6)
- ATP1A3 (ATPase Na+/K+ transporting subunit alpha 3)
- AXL (AXL receptor tyrosine kinase)
- BAD (BCL2 associated agonist of cell death)
- BAX (BCL2 associated X, apoptosis regulator)
- BCL2 (BCL2 apoptosis regulator)
- BCR (BCR activator of RhoGEF and GTPase)
- BNIP3 (BCL2 interacting protein 3)
- BRCA1 (BRCA1 DNA repair associated)
- C2 (complement C2)
- C3 (complement C3)
- C6 (complement C6)
- CBLC (Cbl proto-oncogene C)
- CD4 (CD4 molecule)
- CHAT (choline O-acetyltransferase)
- CHM (CHM Rab escort protein)
- CIC (capicua transcriptional repressor)
- COIL (coilin)
- CRB1 (crumbs cell polarity complex component 1)
- CRX (cone-rod homeobox)
- CYP1B1 (cytochrome P450 family 1 subfamily B member 1)
- DNM1L (dynamin 1L)
- ECD (ecdysoneless cell cycle regulator)
- EIF2B5 (eukaryotic translation initiation factor 2B subunit epsilon)
- ERG (ETS transcription factor ERG)
- F2 (coagulation factor II, thrombin)
- FAU (FAU ubiquitin like and ribosomal protein S30 fusion)
- FIS1 (fission, mitochondrial 1)
- FUS (FUS DNA/RNA binding protein)
- G6PD (glucose-6-phosphate dehydrogenase)
- GALE (UDP-galactose-4-epimerase)
- GAN (gigaxonin)
- GFAP (glial fibrillary acidic protein)
- GPI (glucose-6-phosphate isomerase)
- GUCY2D (guanylate cyclase 2D, retinal)
- HBA1 (hemoglobin subunit alpha 1)
- HP (haptoglobin)
- IQCB1 (IQ motif containing B1)
- ITCH (itchy E3 ubiquitin protein ligase)
- KIF1A (kinesin family member 1A)
- KY (kyphoscoliosis peptidase)
- MAG (myelin associated glycoprotein)
- MAL (mal, T cell differentiation protein (MAL blood group))
- MAP2 (microtubule associated protein 2)
- MARCO (macrophage receptor with collagenous structure)
- MFF (mitochondrial fission factor)
- MFN1 (mitofusin 1)
- MFN2 (mitofusin 2)
- MGA (MAX dimerization protein MGA)
- MMACHC (metabolism of cobalamin associated C)
- MT-ATP6 (mitochondrially encoded ATP synthase 6)
- MT-ND1 (mitochondrially encoded NADH dehydrogenase 1)
- MT-ND4 (mitochondrially encoded NADH dehydrogenase 4)
- MT-ND4L (mitochondrially encoded NADH 4L dehydrogenase)
- MT-ND5 (mitochondrially encoded NADH dehydrogenase 5)
- MT-ND6 (mitochondrially encoded NADH dehydrogenase 6)
- MTHFR (methylenetetrahydrofolate reductase)
- MTR (5-methyltetrahydrofolate-homocysteine methyltransferase)
- MTRFR (mitochondrial translation release factor in rescue)
- NF1 (neurofibromin 1)
- NPHP1 (nephrocystin 1)
- NPS (neuropeptide S)
- NRF1 (nuclear respiratory factor 1)
- NRL (neural retina leucine zipper)
- NSF (N-ethylmaleimide sensitive factor, vesicle fusing ATPase)
- NUCLEOLIN (nucleolin multifunctional protein)
- OLAH (oleoyl-ACP hydrolase)
- OPA1 (OPA1 mitochondrial dynamin like GTPase)
- OPA3 (outer mitochondrial membrane lipid metabolism regulator OPA3)
- OPTN (optineurin)
- PALM (paralemmin)
- PDE6B (phosphodiesterase 6B)
- PGC (progastricsin)
- PINK1 (PTEN induced kinase 1)
- PIP (prolactin induced protein)
- PLA2G6 (phospholipase A2 group VI)
- POLE (DNA polymerase epsilon, catalytic subunit)
- POLG (DNA polymerase gamma, catalytic subunit)
- POLR3A (RNA polymerase III subunit A)
- POLR3B (RNA polymerase III subunit B)
- POMC (proopiomelanocortin)
- PRKN (parkin RBR E3 ubiquitin protein ligase)
- PRL (prolactin)
- PRPS1 (phosphoribosyl pyrophosphate synthetase 1)
- PSD (pleckstrin and Sec7 domain containing)
- PTEN (phosphatase and tensin homolog)
- PVR (PVR cell adhesion molecule)
- RAB18 (RAB18, member RAS oncogene family)
- RAB3GAP1 (RAB3 GTPase activating protein catalytic subunit 1)
- RAB3GAP2 (RAB3 GTPase activating non-catalytic protein subunit 2)
- RARS2 (arginyl-tRNA synthetase 2, mitochondrial)
- RDH12 (retinol dehydrogenase 12)
- REN (renin)
- RHO (rhodopsin)
- RIDA (reactive intermediate imine deaminase A)
- RPE (ribulose-5-phosphate-3-epimerase)
- RPE65 (retinoid isomerohydrolase RPE65)
- RPGR (retinitis pigmentosa GTPase regulator)
- RPGRIP1 (RPGR interacting protein 1)
- SERAC1 (serine active site containing 1)
- SPG7 (SPG7 matrix AAA peptidase subunit, paraplegin)
- SRI (sorcin)
- STAR (steroidogenic acute regulatory protein)
- TBC1D20 (TBC1 domain family member 20)
- TF (transferrin)
- TFAM (transcription factor A, mitochondrial)
- TG (thyroglobulin)
- THY1 (Thy-1 cell surface antigen)
- TIMM8A (translocase of inner mitochondrial membrane 8A)
- TMEM126A (transmembrane protein 126A)
- TNF (tumor necrosis factor)
- TP53 (tumor protein p53)
- TRH (thyrotropin releasing hormone)
- TULP1 (TUB like protein 1)
- WFS1 (wolframin ER transmembrane glycoprotein)
